Compounds and their targets, DGIdb
Organism: Homo sapiens
Each line gives the genes, then the name.

CAPN2 (TTD) -> ABT-957
CAPN2 (TTD) -> 5-azolone derivative 1
CAPN2 (TTD) -> Carboxamide derivative 11
CAPN2 (TTD) -> Carboxamide derivative 7
CAPN2 (TTD) -> Epoxysuccinate derivative 4
CAPN2 (inhibitor; GuideToPharmacology) -> COMPOUND 19 [PMID: 8831774]
CARM1 (inhibitor; GuideToPharmacology) -> SGC2085
CARM1 (inhibitor; GuideToPharmacology) -> COMPOUND 17F [PMID: 19632837]
CARM1 (inhibitor; GuideToPharmacology) -> BMS PYRAZOLE INHIBITOR 7F
CARM1 (inhibitor; GuideToPharmacology); HSP90AB1 (inhibitor; ChEMBL); HSP90AA1 (inhibitor; ChEMBL, GuideToPharmacology) -> BIIB021
CARM1 (inhibitor; GuideToPharmacology); PRMT8 (inhibitor; GuideToPharmacology); PRMT6 (inhibitor; GuideToPharmacology) -> MS049
CASK (inhibitor; GuideToPharmacology) -> COMPOUND 26 [PMID: 34543009]
CASP1 (DTC) -> PD-194035
CASP1 (DTC) -> VERMISTATIN
CASP1 (DTC); MMP3 (DTC) -> BERKELEYAMIDE B
CASP1 (DTC); MMP3 (DTC) -> BERKELEYAMIDE C
CASP1 (DTC); MMP3 (DTC) -> BERKELEYDIONE
CASP1 (DTC); MMP3 (DTC) -> BERKELEYACETAL C
CASP1 (DTC); MMP3 (DTC) -> BERKELEYACETAL A
CASP1 (TTD) -> Ac-YVAD-cmk
CASP1 (TTD) -> Ac-YVAD-FMK
CASP1 (TdgClinicalTrial) -> VX-765
CASP1 (inhibitor; ChEMBL, TTD) -> BELNACASAN
CASP1 (inhibitor; GuideToPharmacology) -> Z-YVAD-FMK
CASP1 (inhibitor; GuideToPharmacology); CASP4 (inhibitor; GuideToPharmacology) -> VRT-043198
CASP1 (inhibitor; GuideToPharmacology); CASP5 (inhibitor; GuideToPharmacology) -> URACIL 20
CASP1 (inhibitor; GuideToPharmacology, TTD) -> PRALNACASAN
CASP2 (DTC) -> N-DECYLBUTYRAMIDE
CASP2 (inhibitor; GuideToPharmacology) -> Z-VDVAD-FMK
CASP3 (DTC) -> AW-01208
CASP3 (DTC) -> 1,4-DICHLOROBENZENE
CASP3 (DTC) -> KOBOPHENOL A
CASP3 (DTC) -> TELEOCIDIN B
CASP3 (DTC) -> PHATHALIMIDE
CASP3 (DTC); CASP7 (DTC) -> 5,6,7-TRIBROMOISATIN
CASP3 (activator; GuideToPharmacology) -> PETCM
CASP3 (activator; GuideToPharmacology, TTD) -> PAC1
CASP3 (inhibitor; GuideToPharmacology) -> Z-DQMD-FMK
CASP3 (inhibitor; GuideToPharmacology) -> Z-DEVD-FMK
CASP3 (inhibitor; GuideToPharmacology) -> AC-DEVD-CHO
